# 12505168-Table1

Organism: Homo sapiens
Source: Enrichr library GeneSigDB
Set type: gene signatures transcribed from tables of published papers
Resource: https://pubmed.ncbi.nlm.nih.gov/22110038/

Genes (19):
APOD, ATP1A3, CALM2, CLU, FSCN1, GAPDH, H3-3A, MGP, PRDX1, PTMA, RPL10A, RPL39, RPS21, RPS23, SOX4, SPARC, TMSB10, TUBA1A, VIM

Study: PMID:12505168
